Set: hormoneindependent
Species: Homo sapiens
Database: Harmonizome dataset GeneRIF Biological Term Annotations
Set type: biological term
Association: gene-biological term associations from literature-supported statements describing functions of genes
Measurement: association by literature curation

Genes (27):
- ADM (adrenomedullin)
- AGER (advanced glycosylation end-product specific receptor)
- AKR1C3 (aldo-keto reductase family 1 member C3)
- ALKBH3 (alkB homolog 3, alpha-ketoglutarate dependent dioxygenase)
- AR (androgen receptor)
- BRCA1 (BRCA1 DNA repair associated)
- CCAR2 (cell cycle and apoptosis regulator 2)
- CXCL5 (C-X-C motif chemokine ligand 5)
- E2F1 (E2F transcription factor 1)
- EGR1 (early growth response 1)
- ERBB2 (erb-b2 receptor tyrosine kinase 2)
- ESR1 (estrogen receptor 1)
- ESRRA (estrogen related receptor alpha)
- HSP90AA1 (heat shock protein 90 alpha family class A member 1)
- MAP2K5 (mitogen-activated protein kinase kinase 5)
- MAPK1 (mitogen-activated protein kinase 1)
- MAPK7 (mitogen-activated protein kinase 7)
- MIR221 (microRNA 221)
- MIR222 (microRNA 222)
- MKI67 (marker of proliferation Ki-67)
- MYC (MYC proto-oncogene, bHLH transcription factor)
- NCOA3 (nuclear receptor coactivator 3)
- PLK1 (polo like kinase 1)
- PML (PML nuclear body scaffold)
- PPARG (peroxisome proliferator activated receptor gamma)
- RARA (retinoic acid receptor alpha)
- TP53 (tumor protein p53)
